Transcription factor: ZNF671 (zinc finger protein 671)
Species: Homo sapiens
Database: ChEA3 tissue library, colon
Content: genes co-expressed with the factor in samples of this tissue

Co-expressed genes (300):
PRKCB, CDC42SE1, RIPOR2, TBC1D10C, PIK3CD, P2RY8, RASGRP2, GPSM3, CERKL, ITGAL, SASH3, ARMH1, ACAP1, CLEC2D, RASAL3, KLRK1, FAM78A, S1PR4, CORO1A, APBB1IP, STK10, ARHGAP30, TRBC2, LCK, CD37,
TRBV7-9, TRAC, PPM1M, TRBC1, C11orf21, ARHGDIB, TRAF3IP3, C16orf54, FMNL1, FCMR, ARHGAP45, LTB, PLCB2, PSTPIP1, NCF1B, LAT, GIMAP7, RP11-1094M14.8, FGD3, EVL, VAV1, TSPAN32, GPR18, GZMM, GIMAP1-GIMAP5,
EOMES, SEPTIN1, BIN2, MYO1G, TRGC1, MOB3A, HVCN1, TRAT1, TRAV12-1, SAP25, HCLS1, ARHGEF1, RCSD1, TRBV4-1, TRGC2, CD40LG, NCF1C, GAB3, CD48, RAB37, NLRP1, RNF166, AKNA, CD53, TRDC,
TRAV21, CD6, WAS, OSCAR, CRIP3, ADAM8, ANKRD13D, FGR, BTK, IKZF1, CYTH4, PTCRA, SEMA4D, LAT2, IGHD, YPEL3, ARHGAP25, MYO1F, GIMAP4, SP110, ARHGAP9, VSIR, TRAV14DV4, AGER, RASSF2,
NLRC3, TRAV8-4, EVI2A, ITGB7, ICAM3, CXorf65, CX3CR1, STAT5B, RIN3, DPEP2, TRAV8-1, FUT7, TMEM71, TBX21, SELL, SLAMF6, LAPTM5, MAL, MLC1, MATK, GYPC, JAK3, SIPA1, IPCEF1, FYB1,
ITGAM, KLRF1, WIPF1, ABTB1, TCF7, HLA-E, EVI2B, LSP1, IL2RB, LILRA2, PTPN6, SH2D1B, TRBV21-1, CPPED1, GPR171, LILRA6, ATG16L2, DEF6, LIMD2, CSK, ZNF467, LCP1, TRBV6-6, PARVG, PREX1,
RGS19, DOCK8, ITGB2, HLA-C, FCER2, RGS14, PACS1, PRAM1, KLRC4-KLRK1, GP9, CARD8, TRGV10, PLEKHO2, TESPA1, LRRK2, LINGO3, HCK, TRAV5, RP11-564A8.8, NCF2, RAC2, ARRB2, FCRL6, RASGRP4, SEPTIN6,
CARD11, CCM2, PHOSPHO1, OLIG1, FCRL3, TREML1, S1PR5, HRH2, CCR7, KCNAB2, RGS18, NFAM1, SPI1, CD3D, GLT1D1, CD8A, PYHIN1, GATA1, PIK3R5, SIGLEC5, TRBV12-4, BCL11B, PPBP, SH2D3C, CLEC12B,
BTN3A1, ARHGAP4, PATL2, IQSEC1, CD79B, LYN, PTPRC, PPP1R18, TTC24, ITGA2B, NFE2, RASGRP1, DOCK2, TMC8, NRGN, LRRC25, INPP5D, MNDA, RASA3, NCKAP1L, GMFG, CLEC12A, HLA-DOB, TUBB1, FGFBP2,
DOK2, FRAT1, C19orf38, TRBV10-3, LRCH4, TRAV24, ETS1, GLIPR2, THEMIS2, CCR9, HK3, R3HDM4, CTSW, SSTR3, ALOX5, HLA-A, NCF1, OR52K3P, ARAP1, LEF1, TRAV12-2, CTD-2545M3.6, RP11-75L1.2, SIGLEC9, FES,
TREML2, TRAV6, FCGR3A, P2RY13, PIK3IP1, FCRL1, ITGAX, AGAP2, GIMAP6, PTPRCAP, GTSF1L, CFP, DENND4B, GRAP2, GATA3, LST1, LY6G6F, ZDHHC18, SUN2, CMTM2, FOLR3, ADORA2A, FCN1, GPR27, TRBV6-1,
RP4-669L17.8, FBXO7, SLC25A37, CARMIL2, ADGRG3, BTG1P1, TLR8, HLA-B, SELPLG, ITK, SSH2, VNN2, ADGRE5, MRTFA, CXCR1, LILRA1, STAT5A, CLEC4A, NLRC4, CAMK4, RASSF5, SLC11A1, MSL3, ACRBP, FPR1
